# NCI-H2342

Organism: Homo sapiens
Source: Harmonizome dataset COSMIC Cell Line Gene Mutation Profiles
Set type: cell line
Association: gene-cell line associations by mutation of gene in cell line
Measurement: gene mutation by data aggregation

disease: adenocarcinoma; non-small cell lung cancer (Cell Line Ontology, CLO_0008073)

Genes (2410):
A2ML1 AADACL4 AARS2 ABCA1 ABCA10 ABCA12 ABCA3 ABCA4 ABCA6 ABCB1 ABCB11 ABCB5 ABCB7 ABCB8 ABCC11 ABCC5 ABCC8 ABCF3 ABCG1 ABCG2 ABHD2 ABLIM1 ABLIM2 ACACA ACAD11
ACADVL ACAN ACAT1 ACOT12 ACSL1 ACSL5 ACSM2A ACSM5 ACTG1 ACTL6A ACTN2 ACTRT1 ADAM23 ADAM29 ADAM32 ADAMTS12 ADAMTS14 ADAMTS15 ADAMTS16 ADAMTS18 ADAMTS2 ADAMTS20 ADAMTS4 ADAMTS9 ADAMTSL1
ADAMTSL2 ADAMTSL3 ADAMTSL4 ADAR ADCY2 ADCY6 ADCY8 ADD2 ADGB ADGRA1 ADGRA2 ADGRA3 ADGRB2 ADGRB3 ADGRE2 ADGRE4P ADGRF2P ADGRG1 ADGRG3 ADGRG5 ADGRL3 ADGRV1 ADH6 ADIPOR2 ADORA1
ADPRH ADRA2B AFF2 AFF3 AFTPH AGAP1 AGAP7P AGBL1 AGFG1 AGL AGMO AGTPBP1 AHCTF1 AHNAK AHNAK2 AIFM3 AJAP1 AK5 AKAP10 AKAP12 AKAP3 AKAP4 AKAP6 AKNA ALAS1
ALDH16A1 ALG10B ALG9 ALKAL2 ALKBH5 ALMS1 ALOX5 ALOXE3 ALS2 AMBRA1 AMFR AMH AMMECR1L AMOT AMPD1 ANGPT2 ANGPTL5 ANK1 ANK2 ANKIB1 ANKK1 ANKRD1 ANKRD13C ANKRD17 ANKRD26
ANKRD31 ANKRD44 ANKRD49 ANKRD52 ANKRD62 ANKRD7 ANKS1B ANLN ANO4 ANO5 ANO7 ANP32A ANP32CP ANTXR1 ANXA7 AOAH AP2B1 APEX2 APOA4 APOB APOBR APOL1 APOL2 APPBP2 APPL2
APTX AREL1 ARFGEF2 ARFIP2 ARHGAP20 ARHGAP26 ARHGAP28 ARHGAP31 ARHGAP32 ARHGAP42 ARHGEF10L ARHGEF11 ARHGEF12 ARHGEF18 ARHGEF40 ARID1B ARID2 ARID5B ASAP2 ASB4 ASB8 ASIC4 ASPRV1 ASPSCR1 ASTN2
ASXL3 ATAD1 ATG2A ATG4B ATIC ATP10A ATP10D ATP11C ATP13A2 ATP1B4 ATP2B2 ATP2B4 ATP2C1 ATP5PF ATP7A ATP8B3 ATP8B4 ATPSCKMT ATR ATRN ATRNL1 ATXN1 AURKAIP1 AURKB AVPR1B
AXL B3GAT1 B4GALNT4 B4GALT5 BACH2 BAG5 BAX BAZ1A BAZ2B BBS10 BBS9 BCAS3 BCHE BCL11A BCL2L12 BCL2L2 BCO2 BCORL1 BFAR BHLHE23 BICD1 BIRC8 BMP2KL BMPER BMPR1A
BMS1 BOD1L1 BPI BPNT2 BPTF BRD2 BRD7 BRDT BRF1 BRINP3 BRPF1 BRSK2 BRWD1 BRWD3 BTAF1 BTBD7 C1QTNF6 C2CD3 C2CD4C C3 C6 C7 CA12 CAB39 CABP2
CABS1 CACNA1A CACNA1B CACNA1C CACNA1E CACNA1G CACNA1H CACNA1I CACNA1S CACNA2D4 CACNB1 CACNB2 CACNG7 CAD CADPS CALCOCO2 CALHM4 CALN1 CALU CAMK4 CAMSAP1 CAPN12 CAPN13 CAPN2 CARD10
CARM1 CARMIL1 CARMIL3 CARS1 CASR CBLC CBLN4 CBS CBX8 CCDC116 CCDC144CP CCDC24 CCDC27 CCDC38 CCDC47 CCDC63 CCDC8 CCDC83 CCDC88A CCDC88B CCDC90B CCKAR CCKBR CCL28 CCL7
CCN2 CCNB3 CCNF CCNG2 CCNYL2 CCNYL3 CCSAP CCSER1 CCT6B CCT8L2 CD14 CD177 CD207 CD300LB CD33 CD34 CD36 CD3G CD7 CDC20 CDC27 CDC40 CDC42BPA CDC42BPB CDC42BPG
CDCA4 CDCA7 CDH10 CDH15 CDH18 CDH19 CDH2 CDH23 CDH26 CDH4 CDH7 CDH8 CDH9 CDHR1 CDK11A CDK11B CDK12 CDK15 CDK19 CEACAM18 CEACAM6 CELSR1 CENPE CENPF CEP104
CEP126 CEP128 CEP170 CEP295 CEP350 CEP72 CERCAM CERK CERKL CERS4 CERS5 CES1 CES5A CFAP58 CFAP65 CFB CFC1 CFTR CGAS CHAF1A CHD5 CHD7 CHD8 CHERP CHID1
CHMP4B CHN1 CHRM5 CHRNA10 CHRNA7 CHRNG CHST15 CHST5 CHSY3 CIAO1 CIB4 CIDEC CIT CLEC16A CLEC4C CLECL1 CLGN CLIC2 CLIP2 CLIP3 CLK2 CMBL CMYA5 CNKSR2 CNOT1
CNOT12 CNOT3 CNR1 CNTN1 CNTN2 CNTN3 CNTN4 CNTN5 CNTN6 CNTNAP2 CNTNAP3 CNTNAP4 CNTNAP5 COA3 COBL COG5 COL10A1 COL11A1 COL12A1 COL13A1 COL14A1 COL15A1 COL16A1 COL19A1 COL1A2
COL23A1 COL4A1 COL4A3 COL4A5 COL4A6 COL5A2 COL5A3 COL6A3 COL6A5 COL8A1 COL9A1 COLGALT2 COMP COPB1 CPA2 CPA3 CPB1 CPED1 CPO CPT1C CPXCR1 CR1 CRACD CRCT1 CREBBP
CRISP1 CRMP1 CRNKL1 CRTAC1 CRX CRYGB CSF1R CSHL1 CSMD1 CSMD2 CSMD3 CSNK1A1L CSPG4 CSPG5 CSRNP3 CST9LP1 CSTF2 CTAGE1 CTDNEP1 CTNNA2 CTNNA3 CTNND2 CTPS1 CTSV CTTNBP2
CUBN CUL3 CUL4B CWC22 CXCL12 CYB5R1 CYLC1 CYP11A1 CYP1B1 CYP2A6 CYP2A7 CYP2C8 CYP4F3 DACH2 DAPK1 DAW1 DBN1 DCAF1 DCAF4L2 DCBLD1 DCDC1 DCDC2C DCHS1 DCHS2 DCLK1
DCLRE1B DCPS DCST2 DDI1 DDN DDOST DDR2 DDX11 DDX21 DDX39B DDX41 DDX42 DDX43 DDX56 DDX60 DEAF1 DEF8 DEFB119 DEFB133 DES DFFA DHCR7 DHX15 DHX29 DIAPH2
DIAPH3 DICER1 DIO3 DIPK1A DIRC1 DISP3 DKK2 DLG5 DLX5 DMRTA2 DMXL1 DNAAF5 DNAH1 DNAH11 DNAH14 DNAH17 DNAH3 DNAH5 DNAH6 DNAH7 DNAH8 DNAH9 DNAI7 DNAJA1 DNAJC16
DNAJC6 DNAJC7 DNAJC9 DNALI1 DNMBP DOCK11 DOCK2 DOCK4 DOP1A DPEP2 DPF3 DPP10 DPP6 DPYS DRAP1 DRC1 DRC5 DRD2 DRD3 DRGX DROSHA DRP2 DSCAM DSCAML1 DSE
DSEL DSG1 DSP DST DSTYK DTNA DTWD1 DTX3L DUOX1 DUSP22 DUSP5 DYNC2LI1 DYRK1B DYRK3 DYSF DYTN EDNRB EEA1 EEF1G EFHB EFNA3 EFS EGF EGLN1 EHBP1
EHBP1L1 EHD2 EHD4 EHHADH EHMT1 EIF1AX EIF3B EIF3C ELAPOR2 ELL ELMO2 ELMO3 ELN ELOA3P ELP1 EME1 EML2 EML6 ENOX1 ENPEP ENPP1 ENTHD1 EP400 EPB41L1 EPB41L2
EPB41L3 EPG5 EPHA5 EPHA7 EPHA8 EPHB1 EPHB2 EPHB6 EPO EPS15 EPS8 EPS8L1 ERBB2 ERBB4 ERC2 ERCC6 ERICH6B ERN1 ESF1 ESPN ESR2 ESRRA ESX1 EVC2 EXD3
EXOC4 EXOC5 EXOC7 EXPH5 EYA1 EYA2 EYS EZR F2 F9 FABP1 FAM111A FAM120A FAM131B FAM135A FAM135B FAM153B FAM177B FAM180A FAM184B FAM227A FAM47A FAM47B FAM90A1 FAM91A1
FANCM FAP FASN FASTKD5 FAT2 FAT3 FAT4 FBF1 FBLN2 FBN2 FBRS FBXL2 FBXL20 FBXO34 FBXO38 FBXO7 FBXW10 FBXW4 FBXW7 FCGBP FCHO1 FCRL3 FCRL6 FCRLA FDXACB1
FER1L6 FERMT1 FEZ1 FGF7 FGGY FHIT FHL2 FIGNL1 FILIP1L FKBP1C FLG FLG2 FLII FLNA FLNB FLNC FLVCR2 FMN2 FN1 FNDC1 FOLH1B FOSL1 FOXB2 FOXC1 FPR3
FRAS1 FREM2 FRG1BP FRK FRMD6 FRMPD2 FRMPD4 FRY FRYL FSCN1 FSCN3 FSHB FSHR FTH1P19 FUT7 FXR1 FYN FYRD1 FZD10 FZD9 GABBR1 GABRA1 GABRA2 GABRA4 GABRA6
GABRG1 GABRQ GALNT13 GALNT3 GALNT8 GAP43 GAPVD1 GAREM2 GARS1 GAS1 GCM1 GCM2 GDF10 GDF6 GEMIN4 GFI1B GGPS1 GH1 GHR GJA3 GJB4 GLDC GLI1 GLI2 GLI3
GLIPR1L1 GLMN GLRA4 GLS GLS2 GMEB1 GNAS GNS GOLGA2 GOLGA3 GOLGA4 GOLGB1 GPATCH8 GPC1 GPHN GPNMB GPR139 GPR155 GPR156 GPR158 GPR173 GPR174 GPR39 GPR45 GPRC5A
GPRC6A GPS1 GRIA3 GRID2IP GRIK2 GRIK3 GRIK5 GRIN2A GRIN3A GRK2 GRM1 GRM2 GRM3 GRM5 GRM8 GSDMD GTF2H1 GTF2I GTF3C1 GTSF1L GUCY1A2 GYG1 GZMK H1-7 H2AC17
H2AC7 H3C1 H3C4 HAAO HAPLN3 HAUS6 HBA1 HCN3 HDAC5 HDAC9 HDX HECTD1 HECTD3 HECW1 HELZ HELZ2 HEMGN HEPH HEPHL1 HERC1 HERC2 HERC5 HES1 HEXB HEXD
HGF HHAT HHLA1 HIVEP1 HIVEP2 HIVEP3 HLA-G HMCN1 HMGB4 HMGCS1 HNF1B HNF4G HNRNPA2B1 HNRNPR HNRNPUL1 HNRNPUL2 HOGA1 HOXA5 HOXA6 HOXB2 HOXB6 HOXB7 HOXB8 HOXC11 HOXD13
HOXD4 HRNR HS3ST3A1 HS6ST3 HSD11B1 HSD17B4 HSD17B6 HSF4 HSF5 HSP90B1 HSPA6 HSPA8 HSPG2 HTR1B HTR1F HTR2C HTR3A HTR3C HTR4 HTR7 HTT HUWE1 HYDIN IBSP ICAM4
IFIH1 IFITM10 IFT122 IFT140 IFT80 IGF2BP1 IGFN1 IGSF1 IGSF9 IGSF9B IKBKE IKZF1 IL10RA IL17F IL18R1 IL1R2 IL23R IL27 IL27RA IL2RA IL2RB IL7R ILDR2 IMPG1 INF2
ING2 ING3 ING5 INPP5D INPP5E INPP5J INPPL1 INSC INSM2 INSRR IPO8 IQGAP1 IQGAP3 IQSEC1 IQSEC2 IRAK3 IRF2 IRF8 IRX4 ISCA1 ISM2 ISOC2 ITFG1 ITGA10 ITGA2B
ITGA4 ITGA8 ITGA9 ITGB4 ITGB8 ITIH2 ITIH5 ITIH6 ITPK1 ITPR2 ITPRID2 ITSN2 JAKMIP1 JAKMIP3 JCAD KAAG1 KALRN KANK4 KANSL1 KANSL3 KARS1 KASH5 KAZN KBTBD3 KCNA10
KCNA4 KCNB2 KCNH4 KCNH5 KCNH6 KCNH7 KCNJ3 KCNN1 KCNU1 KCTD14 KCTD19 KCTD3 KCTD4 KDM5A KDM7A KHDRBS3 KHSRP KIAA0232 KIAA0408 KIAA1755 KIF13A KIF3B KIF4A KIF5A KIF5C
KIF6 KIR2DL1 KIR2DL3 KIR2DS4 KIR3DL1 KIR3DL2 KIRREL1 KIRREL2 KLF11 KLHL10 KLHL13 KLHL14 KLHL30 KLHL32 KLHL35 KLHL38 KLHL40 KLK15 KLK3 KLRC1 KLRK1 KMT2A KMT2C KMT2D KMT5B
KPNB1 KRIT1 KRT16 KRT17P1 KRT4 KRT5 KRT6C KRT76 KRT8 KRT80 KRT83 KRTAP10-5 KRTAP21-1 KRTAP25-1 KRTAP26-1 KRTAP4-7 KRTAP4-9 KRTAP5-2 KRTAP9-7 L3MBTL3 LAIR1 LAIR2 LAMA2 LAMB1 LAMB4
LAMP1 LAMTOR5 LANCL1 LARP1 LARP1B LAS1L LAYN LBR LCA5 LCE1C LCE2D LCE3E LCMT2 LCN15 LCT LDB3 LEFTY1 LENG9 LEPR LETM1 LGALS4 LGALS8 LGI4 LHCGR LHPP
LILRA1 LILRA2 LILRA4 LILRB1 LILRB4 LILRB5 LIM2 LIMCH1 LIPJ LMBR1 LMF1 LMO4 LMO7 LMOD2 LMX1A LONRF2 LOXL3 LPA LPCAT1 LPCAT2 LPIN3 LPL LPP LRBA LRCH2
LRCH4 LRFN2 LRIF1 LRP1 LRP1B LRP2 LRP2BP LRP4 LRRC14 LRRC3 LRRC32 LRRC37B LRRC43 LRRC4C LRRC66 LRRC7 LRRC71 LRRC8D LRRIQ3 LRRK2 LSAMP LSM14A LTA4H LTBP1 LUZP1
LYST MACF1 MADCAM1 MADD MAFA MAGEA1 MAGEA5P MAGEB10 MAGEB2 MAGEC2 MAGEC3 MAGI2 MAN2A1 MAN2A2 MAN2B1 MAN2B2 MAP1LC3C MAP2K3 MAP2K4 MAP2K7 MAP3K10 MAP3K21 MAP3K5 MAP4 MAP4K1
MAP7 MAP7D2 MAPK15 MAPK3 MAPK7 MAPK8 MAPT MARCHF10 MARCHF6 MARCHF7 MARS2 MASP2 MAST1 MAT1A MATN2 MBOAT1 MC3R MCAT MCEE MCHR2 MCM3AP MCM8 MCOLN2 MDH1 MDH1B
MED1 MED12 MED12L MED13 MED14 MED26 MED29 MEN1 MESP1 MET METTL15 METTL5 MFHAS1 MFN2 MFSD2B MGAM MGLL MIA2 MIA3 MICA MICALL2 MIDN MINDY4 MINK1 MINPP1
MKI67 MKX MLH1 MME MMP12 MMP16 MMP19 MMRN1 MMS22L MNDA MOGAT3 MON1A MON2 MPDZ MPHOSPH9 MPP7 MRC2 MRGPRX1 MROH1 MRPL48 MRPL57 MS4A2 MS4A5 MSANTD1 MSANTD3
MST1 MTBP MTCL1 MTCL2 MTF1 MTG2 MTHFD1L MTMR14 MTNR1A MTNR1B MTSS1 MTUS1 MUC12 MUC13 MUC16 MUC17 MUC19 MUC21 MUC4 MUC5AC MUC5B MXRA5 MYBPC1 MYCBP2 MYH1
MYH13 MYH14 MYH15 MYH2 MYH3 MYH8 MYLK MYO15A MYO16 MYO18A MYO1D MYO5C MYO7A MYO7B MYPN MYSM1 MYT1 MYT1L NAALAD2 NAALADL1 NAALADL2 NACAD NAIF1 NALF1 NAMPTP1
NANOG NANP NAT10 NAV2 NAV3 NBAS NBPF3 NCAM2 NCAPH NCKAP1 NCKAP5 NCOA1 NCOA3 NCOA5 NCOA6 NCOA7 NDN NDST4 NDUFS3 NDUFV1 NEB NEBL NECAB2 NEFL NEGR1
NEK5 NELL1 NEU4 NF1 NFATC4 NFE2L3 NGRN NHERF4 NHLRC2 NHS NIBAN2 NIF3L1 NLE1 NLGN1 NLGN4X NLN NLRC4 NLRC5 NLRP10 NLRP11 NLRP3 NLRP4 NLRP7 NLRP8 NOBOX
NOD2 NOL11 NOL9 NOP56 NOP58 NOS2 NOTCH2NLA NOTCH4 NOVA1 NOVA2 NPAS1 NPAS4 NPC1L1 NPFFR2 NPHP4 NPLOC4 NPR3 NPRL2 NR1H3 NR1H4 NR1I2 NR4A1 NR5A2 NRG3 NRIP2
NRP2 NRROS NRXN1 NRXN2 NT5C1B NTN4 NTRK2 NUP155 NUP205 NUP50 NUSAP1 NWD1 NWD2 NXT2 OASL OBSCN OCA2 ODAD2 ODAM OGDHL OGFOD2 OGFR OLAH OLFM1 OLFML2A
OLFML2B OPA1 OPN1LW OPN5 OPRM1 OPRPN OPTC OPTN OR10A4 OR10A5 OR10AG1 OR10G3 OR10G8 OR10J1 OR10K1 OR10K2 OR10X1 OR13C2 OR13C3 OR13C4 OR13G1 OR14A16 OR14K1 OR1C1 OR1D2
OR1F1 OR2A2 OR2A5 OR2C3 OR2F1 OR2L1P OR2L2 OR2M3 OR2T12 OR2T27 OR2T3 OR2T34 OR2T6 OR2T8 OR2W1 OR2W3 OR2Y1 OR4A13P OR4A15 OR4B1 OR4C15 OR4C46 OR4D11 OR4D6 OR4F15
OR4F6 OR4K2 OR4K5 OR4M1 OR4N2 OR51A4 OR51B2 OR51F2 OR51I1 OR51M1 OR52B4 OR52I1 OR52J3 OR52N1 OR52R1 OR56B4 OR5AK2 OR5AP2 OR5AS1 OR5B12 OR5C1 OR5D13 OR5J2 OR5T2 OR5T3
OR6A2 OR6C75 OR6P1 OR6S1 OR6T1 OR6X1 OR7A2P OR8D2 OR8H3 OR8K1 OR9G1 OR9I1 OR9Q1 ORAI3 ORC1 ORMDL1 OS9 OSBPL1A OTOA OTOG OTOP1 OTUD7A OTULIN OTX2 OXA1L
OXR1 P2RX3 P2RY1 P3H2 PABPC1L PACS2 PACSIN1 PAH PAK4 PAK5 PALD1 PALMD PANX3 PAOX PAPPA PAPPA2 PAQR3 PARN PARP14 PASK PATJ PAX3 PAXBP1 PBX1 PC
PCDH10 PCDH11X PCDH11Y PCDH15 PCDH19 PCDH7 PCDH9 PCDHA1 PCDHA4 PCDHA7 PCDHA8 PCDHAC1 PCDHB16 PCDHB4 PCDHB6 PCDHGA1 PCDHGA12 PCDHGA7 PCDHGB1 PCID2 PCLO PCNX3 PCSK2 PCSK4 PDCD11
PDCL PDE2A PDE4A PDE4DIP PDE7B PDE8B PDE9A PDIA5 PDRG1 PDXDC1 PDYN PEG10 PEG3 PER1 PER2 PEX12 PEX13 PEX5L PFKFB1 PFKFB4 PGBD3 PHF14 PHF2 PHF23 PHIP
PHKB PI4K2A PICALM PID1 PIEZO1 PIGK PIGQ PIGS PIK3AP1 PIK3R2 PITPNB PIWIL4 PKD1 PKHD1 PKHD1L1 PLA2G2A PLA2R1 PLAAT4 PLAG1 PLCB1 PLCB4 PLCD3 PLCD4 PLCH2 PLCL1
PLCZ1 PLD1 PLD5 PLEC PLEKHA6 PLEKHA8P1 PLEKHG3 PLEKHM2 PLEKHM3 PLEKHO2 PLG PLIN3 PLPPR4 PLPPR5 PLXNA2 PLXNA4 PLXNB1 PLXNB2 PML PMS2 PNKD PNMA8B PODXL POGK POGZ
POLI POLR1E POLR2B POLR2G POLR2J3 POMT1 POP4 POPDC2 POSTN POTEA POTED POTEG POTEH POTEI POU2F3 POU6F2 PPA2 PPEF2 PPFIA4 PPIP5K2 PPL PPM1D PPP1R10 PPP1R12C PPP1R13L
PPP1R26 PPP1R3A PPP2R3A PPP2R3C PPP2R5D PRAMEF1 PRDM10 PRDM12 PRDM13 PRDM2 PRDX1 PREX1 PREX2 PRG4 PRICKLE1 PRKACB PRKAG3 PRKAR2B PRKCG PRKD1 PRKDC PRKN PRKRA PRLR PRM3
PROC PROM1 PRPF18 PRPF39 PRPF6 PRR14 PRR16 PRRC2C PRRX2 PRSS1 PRSS12 PRSS16 PRSS23 PRSS27 PRUNE2 PSG6 PSMA6 PSMD11 PSMD2 PSMG3 PTBP1 PTCD1 PTCH1 PTCHD1 PTCHD3
PTDSS1 PTGER3 PTGER4 PTGS1 PTGS2 PTH1R PTMA PTOV1 PTPN18 PTPRB PTPRC PTPRD PTPRN2 PTPRS PTPRT PTPRU PTPRZ1 PUS10 PXT1 PYGO2 PYHIN1 QKI QRICH1 QRSL1 RAB11FIP3
RAB7A RABEP2 RABGAP1L RAG2 RALA RALGAPA1 RANBP2 RANBP3L RANBP9 RAP1GAP2 RASGEF1B RAVER2 RBBP4 RBBP6 RBFOX1 RBL2 RBM12B RBM15B RBM3 RBM39 RBM42 RBMXL2 RBP3 RBPMS2 RC3H1
RC3H2 RCN3 RDH10 REC8 RECQL4 REG1B REL RELL1 RELN RENBP RERGL REST RETREG2 REV1 REV3L RFX4 RFX6 RGPD3 RGS4 RHAG RHO RHOA RHOXF1 RIC3 RIMS1
RIMS2 RIMS4 RIN2 RINT1 RIOX2 RLF RLIM RMND5B RNASE8 RNASEH2A RNF135 RNF220 RNF40 RNF6 RNF8 RNPEP ROCK2 ROR2 ROS1 RP1 RPA2 RPAP1 RPAP3 RPGRIP1L RPL10
RPL10L RPL17 RPL3 RPS6KA1 RPS6KA4 RPS6KB2 RPS6KL1 RPTOR RPUSD1 RRP9 RRS1 RSPO1 RSU1 RTL1 RTN3 RUFY1 RUFY4 RUNDC3B RUNX1T1 RUNX2 RXFP2 RYK RYR2 RYR3 S1PR1
SACK1B SALL4 SASH1 SAXO1 SBNO2 SCAF11 SCAF4 SCAI SCAND3 SCAP SCAPER SCFD1 SCGB2B2 SCN1A SCN2A SCN4A SCNN1A SDHB SDK1 SDK2 SEC11A SEC24B SEL1L2 SELENBP1 SEMA5A
SEMA7A SENP2 SENP5 SEPTIN14 SEPTIN6 SERPINA10 SERPINI1 SETD7 SF1 SF3B1 SFMBT1 SFRP1 SFTPC SGCZ SGIP1 SGO2 SH2D3C SH3BGRL SH3BP2 SH3PXD2B SH3RF2 SHANK1 SHE SHISA6 SHISA9
SHMT1 SHMT2 SHOX2 SI SIAH2 SIGLEC1 SIGLEC6 SIGLEC8 SIK3 SIRT2 SIRT3 SIX2 SIX4 SIX5 SKA1 SKAP1 SKIC2 SKIL SKOR1 SLC12A3 SLC12A5 SLC12A7 SLC12A9 SLC13A3 SLC13A5
SLC14A2 SLC16A13 SLC16A9 SLC17A1 SLC17A2 SLC17A6 SLC17A7 SLC1A3 SLC1A6 SLC22A1 SLC22A20P SLC24A5 SLC25A16 SLC25A20 SLC25A41 SLC25A53 SLC27A2 SLC27A6 SLC2A5 SLC34A2 SLC35B2 SLC36A2 SLC38A12 SLC38A8 SLC39A2
SLC40A1 SLC44A4 SLC44A5 SLC45A1 SLC4A1 SLC4A10 SLC4A2 SLC5A7 SLC5A8 SLC5A9 SLC67A1 SLC6A17 SLC6A18 SLC6A2 SLC6A5 SLC6A7 SLC6A9 SLC7A3 SLC7A4 SLC8A1 SLC8A3 SLC9B1 SLCO1A2 SLIT3 SLX4
SMAD3 SMARCA4 SMARCB1 SMC1A SMC1B SMC2 SMCP SMG1 SMOC1 SMOC2 SMPD1 SMPD2 SMYD3 SND1 SNPH SNRNP200 SNRNP70 SNRPB2 SNRPN SNTB1 SNTB2 SNX27 SNX30 SOCS3 SOWAHB
SP100 SP3 SP6 SP7 SP9 SPAG16 SPAG6 SPAG8 SPAG9 SPANXN2 SPANXN3 SPART SPATA12 SPATA2L SPATA31B1P SPATA31D1 SPATA31D4 SPEF2 SPEN SPHK2 SPHKAP SPIRE2 SPOCD1 SPOP SPTA1
SPTB SPTBN1 SPTBN4 SPTBN5 SPTLC3 SQLE SRCAP SRF SRGAP2 SRPK2 SSH1 ST14 ST6GALNAC3 ST8SIA3 STAB1 STAB2 STARD9 STAT1 STIP1 STRN STRN3 STXBP2 STYXL2 SUCLG1 SUFU
SUGP1 SULT1A2 SULT1C2 SUMF1 SUN1 SUN3 SUPT16H SUPT3H SUSD1 SUSD2 SV2B SV2C SVEP1 SVIL SYCP2L SYNE1 SYNE2 SYT13 SYT3 SYT5 SYT7 SYTL2 TAAR5 TAAR6 TACR3
TADA2B TAF1 TAF15 TAF1L TAF2 TAF5L TAF7L TANC1 TANC2 TANK TAOK1 TAP1 TARS2 TAT TBC1D10B TBC1D13 TBC1D19 TBC1D4 TBC1D8 TBC1D9B TBCEL TBR1 TBX15 TBX18 TBX3
TBXAS1 TCEA2 TCEA3 TCHHL1 TCTN1 TDH TDP2 TDRD1 TDRD10 TDRD9 TEAD3 TEC TECTA TEKT1 TEKT2 TENM4 TEP1 TERB1 TERT TET1 TEX11 TEX14 TFDP3 TFEB TFEC
TG TGFBR2 TGFBRAP1 THADA THAP2 THBS3 THOC1 THPO THRAP3 THSD7A THSD7B THUMPD3 TIGD3 TIMMDC1 TJP1 TKFC TLK1 TLN2 TLR5 TM4SF4 TMC2 TMEFF2 TMEM109 TMEM131L TMEM132B
TMEM132C TMEM132D TMEM145 TMEM156 TMEM174 TMEM176A TMEM182 TMEM186 TMEM207 TMEM45A TMPRSS11B TMPRSS11F TMPRSS15 TMPRSS3 TMTC2 TMTC3 TNFRSF21 TNIP2 TNK2 TNN TNNC2 TNR TNS1 TNXB TOPORS
TOR1AIP2 TOR3A TP53 TP53BP2 TPCN1 TPD52L2 TPH1 TPM1 TPM2 TPM4 TPPP3 TPSG1 TPTE TPX2 TRAF1 TRAFD1 TRAK1 TRAM1L1 TRAPPC3L TRAPPC8 TRAT1 TRDN TREML1 TRHR TRIM3
TRIM32 TRIM36 TRIM42 TRIM46 TRIM50 TRIM58 TRIM64C TRIM66 TRIM67 TRIM69 TRIM9 TRIML1 TRIP12 TRMT10A TRMT2A TRMT2B TRPA1 TRPC4 TRPC7 TRPM3 TRPM6 TRPV2 TRPV5 TRRAP TSC2
TSEN2 TSHR TSHZ1 TSHZ2 TSHZ3 TSKS TSPAN10 TSPAN16 TSPAN18 TSPOAP1 TSPY2 TSSK1B TTC13 TTC21B TTC24 TTC3 TTF2 TTLL3 TTLL8 TTN TUBB3 TUBD1 TUBGCP2 TUFT1 TXLNA
TXNDC16 TYRP1 UBA3 UBALD2 UBAP1 UBAP2 UBAP2L UBE2J1 UBE4B UBR2 UBR3 UBR4 UCP3 UGP2 UGT1A5 UGT2A1 UGT2B15 UGT2B28 UGT2B4 UGT3A1 UHRF1 UNC13A UNC13B UNC13C UNC45B
UNC5A UNC5B UNC79 UNC80 UNK UPF1 UPK1B USH1C USH2A USP10 USP12 USP29 USP34 USP38 USP39 USP48 USP9X UTP18 UTP20 UTP25 UTRN UTY UVSSA VAPA VARS2
VAV1 VAV3 VIP VPREB1 VPS13A VPS13C VPS13D VPS35 VPS53 VPS72 VSX2 VWA5B1 VWA5B2 VWDE WASHC2C WDFY3 WDFY4 WDR11 WDR17 WDR4 WDR44 WDR47 WDR59 WDR64 WDR72
WDR75 WDR81 WDR89 WDR90 WIPF2 WIPI2 WIZ WNK1 WNK4 WNT9B WT1 WTAP XDH XIRP2 XKR6 XKR7 XPNPEP2 XPO6 YIF1B YLPM1 ZBBX ZBTB20 ZBTB22 ZBTB26 ZBTB8B
ZC3H14 ZC3H18 ZC3H3 ZC3H4 ZDHHC6 ZEB1 ZFAT ZFHX2 ZFHX3 ZFHX4 ZFP57 ZFX ZFY ZG16B ZHX1 ZIC1 ZIM2 ZKSCAN8 ZMIZ2 ZMYM5 ZMYM6 ZMYND10 ZNF10 ZNF117 ZNF133
ZNF155 ZNF160 ZNF185 ZNF197 ZNF2 ZNF215 ZNF225 ZNF234 ZNF257 ZNF266 ZNF268 ZNF273 ZNF28 ZNF285 ZNF286A ZNF292 ZNF333 ZNF335 ZNF34 ZNF362 ZNF365 ZNF37A ZNF385B ZNF385D ZNF410
ZNF417 ZNF423 ZNF430 ZNF432 ZNF439 ZNF460 ZNF462 ZNF479 ZNF485 ZNF486 ZNF491 ZNF492 ZNF502 ZNF518B ZNF534 ZNF536 ZNF571 ZNF573 ZNF577 ZNF580 ZNF585B ZNF594 ZNF611 ZNF613 ZNF615
ZNF653 ZNF655 ZNF668 ZNF678 ZNF680 ZNF687 ZNF688 ZNF71 ZNF713 ZNF721 ZNF729 ZNF732 ZNF77 ZNF785 ZNF8 ZNF804B ZNF816 ZNF836 ZNF841 ZNF862 ZNF91 ZNFX1 ZP4 ZPBP ZRANB2
ZRANB3 ZSCAN1 ZSCAN12 ZSCAN16 ZSCAN20 ZSCAN23 ZSCAN4 ZSWIM3 ZWILCH ZXDC
